Organism: Homo sapiens
Source: Harmonizome dataset DisGeNET Gene-Disease Associations
Set type: disease
Association: gene-disease associations curated from genetic association studies
Measurement: genetic association by data aggregation from genome-wide association and other genetic association studies

Genes (265):
SLC9A1, MT-ND4, GP1BB, RNASET2, PIK3CA, CD274, GCG, AQP1, LIPE, SLC34A1, STK11, CTSL, ELANE, STAT4, DMD, PITX2, HLA-C, MCM7, ARVCF, HLA-A, TTN, PC, HLA-DRB1, BACH2, MAT2B,
CXCL8, TH, CARTPT, PDE8B, CACNA1S, SEC24C, PPP1R13L, APOA2, IL4, ICOS, MT-CO3, GLP1R, F2, BDH1, UCP1, APOD, MYD88, EGFR, FLNB, DKK1, CS, FN1, CST3, DNMT1, PTH,
SLC5A5, SOD1, PRKAA1, HIF1A, GH1, RREB1, SOST, HIRA, SHBG, ISG20, PRKAA2, CD40LG, TPO, NT5E, TRH, ACE, UGT1A1, CGA, LOC102724560, XRCC6, CYP7A1, FAM227B, SHC3, MPST, ANXA5,
ALB, CTH, RNF213, AHSG, SLC25A4, CGB3, TMEM71, SERPINA6, APP, ATG5, TNF, TSHR, DMP1, ATP6AP2, MOK, NAMPT, MEN1, IL10, FCGRT, CGB8, CALCA, COMT, FOXP3, POTEF, HLA-DPB1,
SLC2A1, AKT1, MT-ND5, SLC2A3, BTNL2, LMOD1, ANXA2, GPX4, GNAS, IGFBP3, CAT, PTEN, LEP, GSR, STAT5B, MAGI3, KCNJ18, ANXA1, SERPINE1, CGB5, ADCY1, NFE2L2, CD34, SERPINA7, PON1,
MICOS10, GPR174, LDLR, APOC3, UCP2, EPHA3, PCSK1, PRL, GORASP1, SYT1, CETP, WNK1, SOD2, ACP3, CPQ, NPY, IL13, JMJD1C, BMAL1, C6, BRCA1, NRG4, GIP, ADA, GDF15,
LHB, DIO3, THRA, HCN2, RNH1, MT-ND6, ZGLP1, MBL2, HMOX1, CAB39, STS, EHMT1, GDF1, THRB, NR1D1, STAT5A, VWF, ABCB1, PPARGC1B, UCP3, IGFBP1, SST, ENPP2, VKORC1, STAT6,
PRKAB1, TG, GJA1, EDN1, CLOCK, BAAT, DIO1, PPARGC1A, MT-CO2, BGLAP, POLG, KNG1, GPX1, PPARA, MT-ND1, CPB2, TM7SF2, PRDM11, IGF1, PAX8, ADRB2, POLG2, BCL2, RAPGEF5, TXNRD2,
ADIPOQ, IFNG, SLC2A4, COQ9, RRM2B, F3, PDCD1, TGFB1, TWNK, KRT19, PTPN22, CD40, CMAS, POLR3A, SLC26A4, SMG1, PPARG, IL2RA, HOXD13, CBS, APOB, AZGP1, LPA, VIM, GUSB,
GSK3B, APOA1, NOS3, MT-CO1, SETD2, REN, TRPV1, AGTR2, ANGPT1, AGT, FGF23, IL6, GABPA, CP, HLA-DQA1, MTHFR, DIO2, AGTR1, TBX1, IL12B, CA1, TXNRD3, ATP2A2, RPS19, IGF1R,
EGR1, PDE3B, CTLA4, IL2, HSPA4, FGF21, COX8A, SLC16A2, TSHB, MSTO1, VDR, RELA, UFD1, ACTB, PDE10A

Gene set: Hyperthyroidism
A thyroid gland disease that involves an over production of thyroid hormone. (Human Disease Ontology, DOID_7998)
Link: https://www.disgenet.org/browser/0/1/0/C0020550
